# U2 snRNP binding

Organism: Canis lupus familiaris
Source: Gene Ontology annotations
Aspect: molecular function
Evidence codes: IEA electronic annotation

Binding to a U2 small nuclear ribonucleoprotein particle.

Genes annotated directly (1):
- STRAP (serine/threonine kinase receptor associated protein): enables, IEA

Identifier: GO:1990447
Parent terms: is a snRNP binding
